Organism: Mus musculus
Source: MSigDB 2026.2.Mm, Mammalian Phenotype Ontology

Members (32):
- Apoe (apolipoprotein E)
- Cachd1 (cache domain containing 1)
- Ceacam16 (CEA cell adhesion molecule 16)
- Col11a2 (collagen, type XI, alpha 2)
- Col9a1 (collagen, type IX, alpha 1)
- Duox2 (dual oxidase 2)
- Espn (espin)
- Grxcr1 (glutaredoxin, cysteine rich 1)
- Hpn (hepsin)
- Igf1 (insulin-like growth factor 1)
- Kcne1 (potassium voltage-gated channel, Isk-related subfamily, member 1)
- Kcnj10 (potassium inwardly-rectifying channel, subfamily J, member 10)
- Kcnq1 (potassium voltage-gated channel, subfamily Q, member 1)
- Kit (Kit proto-oncogene receptor tyrosine kinase)
- Mcoln3 (mucolipin 3)
- Myo15a (myosin XVA)
- Myo6 (myosin VI)
- Oc90 (otoconin 90)
- Otoa (otoancorin)
- Otog (otogelin)
- Pax8 (paired box 8)
- Pou1f1 (POU domain, class 1, transcription factor 1)
- S1pr2 (sphingosine-1-phosphate receptor 2)
- Slc12a2 (solute carrier family 12, member 2)
- Slc26a4 (solute carrier family 26, member 4)
- Tecta (tectorin alpha)
- Tectb (tectorin beta)
- Thrb (thyroid hormone receptor beta)
- Tmc1 (transmembrane channel-like gene family 1)
- Tmie (transmembrane inner ear)
- Tpo (thyroid peroxidase)
- Tshr (thyroid stimulating hormone receptor)

Gene list: MP_ABNORMAL_TECTORIAL_MEMBRANE_MORPHOLOGY
any structural anomaly of the overlaying membrane of cochlear duct, an extracellular matrix of the inner ear that contacts the stereocilia bundles of specialized sensory hair cells; sound induces movement of these hair cells relative to the tectorial membrane, deflects the stereocilia, and leads to fluctuations in hair cell membrane potential, transducing sound into electrical signals
Exact source: MP:0003149
